Organism: Arabidopsis thaliana
Source: Gene Ontology annotations
Aspect: cellular component
Evidence codes: IBA biological aspect of ancestor; IDA direct assay

Genes annotated directly (2):
- AT1G64300 (Protein kinase family protein): colocalizes with, IDA PMID:33053377
- PCAP1 (plasma-membrane associated cation-binding protein 1): located in, IDA PMID:22209764

Genes annotated directly: is active in, IBA (8):
CLASP, AT3G18530, AT4G15830, EB1B, AT5G14790, EB1C, AT3G01450, EB1a

Further genes annotated to more specific terms (67):
- AIR9 (Outer arm dynein light chain 1 protein)
- AR791 (actin binding protein family)
- AT1G07120 (CHUP1-like protein)
- AT1G18550
- AT1G19835 (filament-like protein (DUF869))
- AT1G21810 (filament-like protein (DUF869))
- AT1G27850 (RUN/FYVE domain protein)
- AT1G44120 (CELLULOSE SYNTHASE INTERACTIVE 2)
- AT1G48280 (hydroxyproline-rich glycoprotein family protein)
- AT1G50890 (ARM repeat superfamily protein)
- AT1G54460 (TPX2 (targeting protein for Xklp2) protein family)
- AT1G70950 (TPX2 (targeting protein for Xklp2) protein family)
- AT1G77460 (CELLULOSE SYNTHASE INTERACTIVE 3)
- AT2G25480 (TPX2 (targeting protein for Xklp2) protein family)
- AT2G35880 (TPX2 (targeting protein for Xklp2) protein family)
- AT2G38160 (uncharacterized protein)
- AT2G40070 (flocculation FLO11-like protein)
- AT3G05270 (filament-like protein (DUF869))
- AT3G08670 (serine/arginine repetitive matrix-like protein)
- AT3G09000 (proline-rich family protein)
- AT3G14170 (hypothetical protein (DUF936))
- AT3G23090 (TPX2 (targeting protein for Xklp2) protein family)
- AT3G51540 (mucin-5AC-like protein)
- AT4G11990
- AT4G18570 (Tetratricopeptide repeat (TPR)-like superfamily protein)
- AT4G22860
- AT4G32330 (TPX2 (targeting protein for Xklp2) protein family)
- AT5G01280 (GPI-anchored protein)
- AT5G07170
- AT5G17410 (Spc97 / Spc98 family of spindle pole body (SBP) component)
- AT5G62240
- CDC2 (cell division control 2)
- CESA6 (cellulose synthase 6)
- CKL6 (casein kinase I-like 6)
- CSI1 (binding protein)
- FRA1 (P-loop containing nucleoside triphosphate hydrolases superfamily protein)
- IQD13 (IQ-domain 13)
- IQD14 (IQ-domain 14)
- iqd21 (IQ-domain 21)
- IQD5 (IQ-domain 5)
- KLCR1 (Tetratricopeptide repeat (TPR)-like superfamily protein)
- KLCR2 (Tetratricopeptide repeat (TPR)-like superfamily protein)
- KLCR3 (Tetratricopeptide repeat (TPR)-like superfamily protein)
- MAP18 (microtubule-associated protein 18)
- MAP65-1 (microtubule-associated proteins 65-1)
- MAP65-2 (microtubule-associated protein 65-2)
- MAP65-5 (microtubule-associated protein 65-5)
- MAP70-1 (microtubule-associated proteins 70-1)
- MAP70-2 (microtubule-associated proteins 70-2)
- MAP70-3 (microtubule-associated proteins 70-3)
- MAP70-4 (microtubule-associated proteins 70-4)
- NEK5 (Serine/Threonine kinase catalytic domain protein)
- NEK6 (serine/threonine-protein kinase NEK5)
- Nek7 (NIMA-related kinase 7)
- PLE
- RIC1 (ROP-interactive CRIB motif-containing protein 1)
- SP1L1 (SPIRAL1-like1)
- SP1L2 (SPIRAL1-like2)
- SP1L3 (SPIRAL1-like3)
- SP1L4 (SPIRAL1-like4)
- SP1L5 (SPIRAL1-like5)
- SPC98 (spindle pole body component 98)
- SPR1 (spiral1)
- TOR1 (ARM repeat superfamily protein)
- WDL1 (WVD2-like 1)
- WVD2 (TPX2 (targeting protein for Xklp2) protein family)
- ZWI (kinesin-like calmodulin-binding protein (ZWICHEL))

GO term: cytoplasmic microtubule
Any microtubule in the cytoplasm of a cell.
Identifier: GO:0005881
Parent terms: is a microtubule; part of cytoplasm
Child terms with annotated genes: astral microtubule (1); cortical microtubule (68); cytoplasmic microtubule plus-end (2)
